# X-linked congenital hydrocephalus

Organism: Xenopus laevis
Source: Alliance of Genome Resources disease annotations
Evidence codes: IEA electronic annotation

A congenital hydrocephalus that has material basis in homozygous mutation in the L1CAM gene on chromosome Xq28. Additional features include stenosis of the aqueduct of Sylvius, adducted thumbs, spastic paraparesis and impaired intellectual development.

Associated genes (1):
- l1cam.S (L1 cell adhesion molecule S homeolog): implicated via orthology, IEA based on L1CAM (Hsa)

Identifier: DOID:0070686
Synonyms: HSAS; HSAS1; HYCX; hydrocephalus due to aqueductal stenosis; hydrocephalus due to congenital stenosis of aqueduct of sylvius; hydrocephalus, X-linked
Parent terms: is a congenital hydrocephalus; is a X-linked recessive disease
